glaucoma
Homo sapiens, Harmonizome dataset DISEASES Curated Gene-Disease Association Evidence Scores

An ocular disease, occurring in many forms, having as its primary characteristics an unstable or a sustained increase in the intraocular pressure which the eye cannot withstand without damage to its structure or impairment of its function. The consequences of the increased pressure may be manifested in a variety of symptoms, depending upon type and severity, such as excavation of the optic disk, hardness of the eyeball, corneal anesthesia, reduced visual acuity, seeing of colored halos around lights, disturbed dark adaptation, visual field defects, and headaches. (Dictionary of Visual Science, 4th ed). Increased pressure in the eyeball due to obstruction of the outflow of aqueous humor. (Experimental Factor Ontology, EFO_0000516)

Set type: disease
Association: gene-disease associations by integrating evidence from manual literature curation
Measurement: association by literature curation

Genes (10):
ASB10 CYP1B1 LOXL1 LTBP2 MYOC NTF4 OPTN RPGRIP1 TBK1 WDR36
